# IK-862

Organism: Homo sapiens
Source: Probes & Drugs

Targets (13):
- MMP15 (matrix metallopeptidase 15): biochemical pActivity 5.4
- MMP7 (matrix metallopeptidase 7): inhibitor; biochemical pActivity 6.59
- MMP3 (matrix metallopeptidase 3): inhibitor; biochemical pActivity 6.85
- MMP9 (matrix metallopeptidase 9): inhibitor; biochemical pActivity 4.99
- MMP14 (matrix metallopeptidase 14): inhibitor; biochemical pActivity 4.8
- TNF (tumor necrosis factor): inhibitor
- MMP8 (matrix metallopeptidase 8): inhibitor; biochemical pActivity 6.59
- MMP2 (matrix metallopeptidase 2): inhibitor; biochemical pActivity 5.69
- MMP16 (matrix metallopeptidase 16): biochemical pActivity 5.8
- ADAM17 (ADAM metallopeptidase domain 17): inhibitor; biochemical pActivity 9.25
- MMP1 (matrix metallopeptidase 1): biochemical pActivity 4.52
- ADAM33 (ADAM metallopeptidase domain 33): inhibitor; biochemical pActivity 7.82
- MMP13 (matrix metallopeptidase 13): inhibitor; biochemical pActivity 5.85
